E2A-Pbx1 messenger RNA (E2A-Pbx1 mRNA)
Therapeutic Target Database, literature-reported target

Gene: TCF3-PBX1
Synonyms: Transcription factor 3-Homeobox protein PRL (mRNA)
Class: mRNA target
Function: E2A-PBX1 perturbs signaling pathways upstream of PLC2 and renders leukemias amenable to targeted therapeutic inhibition.

Drugs by highest clinical status
Investigative: ISIS 16124; ISIS 16112; ISIS 16123; ISIS 16108; ISIS 16121
